Disease: female breast cancer
Species: Xenopus tropicalis
Database: Alliance of Genome Resources disease annotations
Description: A breast cancer that develops from breast tissue in females.
Identifier: DOID:0050671
Parent terms: is a breast cancer
Child terms with annotated genes: female breast carcinoma (1)
Evidence codes: IEA electronic annotation

Associated genes (8):
- atm (ATM serine/threonine kinase): implicated via orthology, IEA based on ATM (Hsa)
- chek2 (checkpoint kinase 2): implicated via orthology, IEA based on CHEK2 (Hsa)
- ctcf (CCCTC-binding factor): implicated via orthology, IEA based on CTCF (Hsa)
- fanci (FA complementation group I): implicated via orthology, IEA based on FANCI (Hsa)
- mast1 (microtubule associated serine/threonine kinase 1): implicated via orthology, IEA based on MAST1 (Hsa)
- palb2 (partner and localizer of BRCA2): implicated via orthology, IEA based on PALB2 (Hsa)
- polh (polymerase (DNA directed), eta): implicated via orthology, IEA based on POLH (Hsa)
- rtel1 (regulator of telomere elongation helicase 1): implicated via orthology, IEA based on RTEL1 (Hsa)

Further genes annotated to more specific terms (1):
- fgfr2 (fibroblast growth factor receptor 2)
